regulation of DNA double-strand break processing
Canis lupus familiaris, Gene Ontology annotations

Any process that modulates the frequency, rate or extent of DNA double-strand break processing.

Identifier: GO:1903775
Parent terms: is a regulation of DNA metabolic process
Regulates: regulates DNA double-strand break processing
Aspect: biological process
Evidence codes: IBA biological aspect of ancestor; IEA electronic annotation

Genes annotated directly (1):
- HELB (DNA helicase B): involved in, IBA; IEA
